Gene set: Methoxychlor
Species: Homo sapiens
Database: Harmonizome dataset CTD Gene-Chemical Interactions
Description: An organochlorine insecticide that has formula C16H15Cl3O2. (Chemical Entities of Biological Interest Ontology, CHEBI_6842)
Link: http://ctdbase.org/detail.go?type=chem&acc=D008731
Set type: chemical
Association: gene-chemical associations by manual literature curation
Measurement: association by literature curation

Genes (231):
ABCC1, ADRA1B, ADRB2, AHR, AKAP5, AMH, ANGPT1, AP2M1, AR, ATP5F1B, BAX, BCL2, BEGAIN, C3, CACNA1A, CACNB2, CAMKK2, CASKIN1, CASP2, CASP3, CASP7, CASP8, CASP9, CAT, CAV1,
CCND2, CD24, CDC42EP5, CDK16, CDK4, CHGA, CKAP4, CKB, CLEC11A, CLU, CNTNAP1, CREB1, CRHR1, CSN2, CTF1, CTNNB1, CYCS, CYP11A1, CYP19A1, CYP1A1, CYP1A2, CYP1B1, CYP26B1, CYP2A6, CYP2B6,
CYP2C18, CYP2C19, CYP2C8, CYP2C9, CYP2D6, CYP2E1, CYP3A4, CYP3A5, DAPK1, DBH, DBP, DCTN2, DGKZ, DIO1, DIO3, DLG3, DRD1, DUSP1, DYNC1LI1, EDN1, EGFR, EGR2, EIF4E, ESR1, ESR2,
EXOC4, FAS, FASLG, FILIP1, FOXB2, FOXO3, FOXP4, FSHB, FST, GAPDH, GGT1, GIPC1, GNA12, GNRH1, GPHN, GPX1, GRIN1, GSR, HAP1, HBEGF, HCN4, HOXA10, HPRT1, HRAS, HSD11B1,
HSP90AA1, HSP90B1, HSPA1A, HSPB6, HSPE1, IFNG, IFNGR2, IGF1, IGF1R, IL13, IL17A, IL1B, IL24, IL4, IL5, IL6, INPPL1, IQUB, IRF2, IRS1, ITGAM, ITSN1, JUP, KCNA2, KCNMA1,
KCNN2, KDR, KIF5A, KLC1, KLHL17, KSR1, LCN2, LGALS3, LHB, LHCGR, LIF, LPAR1, LRRC8C, LTF, MAFK, MAG, MAGI2, MAPK1, MAPK3, MAPK8IP1, MAX, MEG3, MEST, MT2A, NCK1,
NCOA1, NCOR1, NDN, NR1I2, NR1I3, NR4A3, NTRK2, NUCB2, NUMBL, ODC1, OGT, ONECUT1, ORM1, PAK3, PAPPA, PASK, PCNA, PDE2A, PDYN, PEG3, PFN2, PGR, PIK3R1, PLXDC2, POU4F2,
PPARD, PPP1R9A, PRKAR2A, PRKCB, PRL, PRLR, PSMD5, PTPN6, RAB6A, RBPJL, RELA, REN, RPL29, RRAD, RUNX2, SDC3, SET, SHANK1, SHANK3, SHBG, SIAH2, SLC18A2, SLC1A6, SLC27A1, SLC4A1,
SLC6A3, SLC8A2, SMAD2, SNRPN, SOCS3, SOD1, SRR, SSTR2, SSTR3, STAR, STAT3, STUB1, STX1B, STXBP1, SYNGAP1, SYT2, TAC1, TGFBR1, TGM2, TH, TNF, TRH, TRPC4, TSHB, TUBB6,
UGT1A1, UGT1A3, UGT1A9, UGT2B15, VEGFA, WASF1
